PROLIFERATION DLBCL
Homo sapiens, SignatureDB (Staudt laboratory)

Genes (674):
- AARS1
- ACO2
- ACP1
- ACTB
- ACTG1
- ACTG2
- ACTL6A
- ACTR2
- ACY1
- ADARB1
- ADD3
- ADSL
- ADSS2
- AIFM1
- AIMP1
- AK2
- AKAP1
- AKAP10
- AKT1
- AKT2
- ALDH18A1
- ANKRD17
- ANP32A
- AP1G2
- APEX1
- APRT
- ARHGAP11A
- ARHGAP19
- ARL6IP1
- ARPC2
- ASNS
- ASPM
- ATAD1
- ATE1
- ATF4
- ATG12
- ATIC
- ATP2C1
- ATP5F1B
- ATP5PF
- ATP5MG
- ATP5PO
- ATP6V0B
- AUP1
- AURKA
- AURKB
- BAG1
- BAG6
- BCAS2
- BCL7A
- BIRC5
- BNIP1
- BNIP2
- BRCA1
- BRCC3
- BRD4
- BRI3
- BTF3
- BTK
- BUB1
- BUB3
- BUD31
- BZW1
- BZW2
- TASOR2
- ERG28
- CFAP20
- SZRD1
- LTAP1
- C1QBP
- CNOT11
- C3orf62
- NOA1
- C4orf46
- CAB39
- CAD
- CALM2
- CALR
- CAND1
- CANX
- CASP3
- CAT
- CBFB
- CBX5
- CCDC146
- CCDC47
- CCDC86
- CCNA2
- CCNB1
- CCNC
- CCNE1
- CCNH
- CCT3
- CD164
- CDC123
- CDC16
- CDC20
- CDC25C
- CDC37
- CDC7
- CDCA2
- CDK1
- CDK11A
- CDK2
- CDK4
- CDK7
- CDK9
- CDKN3
- CDT1
- CEBPZ
- CELF2
- CENPA
- CENPE
- CENPF
- CENPN
- CENPW
- CEP55
- CEPT1
- CETN3
- CGGBP1
- CHAF1A
- CHEK1
- CHID1
- CHUK
- CKS1B
- CKS2
- CLINT1
- CLK3
- CLOCK
- CLPP
- CMPK1
- COASY
- COG5
- COPE
- COPS4
- COPS5
- CRK
- CS
- CSE1L
- CSNK1A1
- CSNK1G2
- CSNK2A1
- CSNK2B
- CSTF3
- CTH
- CTNNB1
- CTNNBL1
- CTPS1
- CTR9
- CWC15
- CXCL2
- CXCL5
- CYB5B
- CYCS
- CCN1
- DAD1
- DAP3
- DARS1
- DBF4B
- DCK
- DCLRE1C
- DCXR
- DDB1
- DDT
- DDX1
- DECR1
- DENR
- DGUOK
- DHFR
- DLD
- DLEU1
- DMXL1
- DNA2
- DNAJA2
- DNAJC19
- DNAJC7
- DNMT1
- DPF2
- DPM2
- DR1
- DTL
- DTX1
- DTYMK
- DUT
- DVL2
- E2F3
- E2F4
- ECHDC1
- EEF1A1
- EEF1B2
- EEF1D
- EI24
- EIF1AX
- EIF2B1
- EIF2S2
- EIF3B
- EIF3E
- EIF3H
- EIF4E
- EIF4G1
- EIF4G2
- EIF5
- ELAC1
- ELK1
- ELMO1
- ELN
- ELOVL5
- ENO1
- EP300
- EPRS1
- ERCC1
- ERCC2
- ERCC3
- ESCO2
- ETNK1
- EWSR1
- EXO1
- EXOC5
- EXOSC5
- F2
- F2RL2
- FADD
- FAF1
- TIMCC
- FHIP2B
- MTFR2
- FAR1
- FBL
- FEN1
- FEZ1
- FGF11
- FH
- FTSJ1
- FUBP1
- G2E3
- GAPDH
- GARS1
- GART
- GIPC1
- GLO1
- GLRX3
- GLS
- GMPS
- GNAI3
- GNB1
- GNB3
- GNL3
- GOT1
- GOT2
- GPI
- GPHRB
- GSK3A
- GSPT1
- GSS
- GTF3C2
- GTF3C5
- HADH
- HADHB
- HAUS6
- HCFC1
- HCLS1
- HDAC1
- HDAC2
- HDAC3
- HDGF
- HIF3A
- HINT1
- HJURP
- HMBS
- HMGA1
- HMGB2
- HMGN1
- HMGN2
- HMMR
- JPT1
- HNRNPC
- HPRT1
- HRAS
- HSP90AA1
- HSPA5
- HSPA9
- HSPBAP1
- IDH3B
- IDH3G
- IGBP1
- IGFALS
- IK
- IKZF1
- IL10RB
- IL17RA
- ILF2
- ILF3
- IMPDH2
- ING1
- IREB2
- KDELR1
- KDM1A
- KEAP1
- KHSRP
- WASHC4
- LNPK
- KIF11
- KIF14
- KIF23
- KLHL14
- KPNB1
- LAMTOR1
- LBR
- LDHA
- LILRA4
- LMBRD1
- LMNB1
- LRR1
- LRRC47
- LSM12
- LSM2
- LSM6
- LTN1
- MAD2L1
- MAD2L1BP
- MAP3K7
- MAPKAPK2
- MAPRE1
- MARCHF7
- MAT2A
- MATR3
- MAZ
- MCM2
- MCM4
- MCM5
- MCM7
- MDH1
- ME2
- MELK
- MFSD8
- MIF
- MKI67
- MLF2
- MLH1
- MNAT1
- MOSPD2
- MRPL11
- MRPL19
- MRPL43
- MRPS10
- MRPS22
- MSH6
- MTA1
- MTHFD1
- MTHFD2
- MYBL2
- MYC
- MYO9B
- NAA15
- NAA50
- NCAPG2
- NCAPH
- NCF2
- NUCLEOLIN
- SNHG29
- COXFA4
- NDUFA8
- NDUFB7
- NDUFC2
- NDUFV2
- NECAB3
- NEIL3
- NEK2
- NFATC1
- NFKB1
- NFYC
- NHP2
- NME1
- NOLC1
- NOMO1
- NOP2
- NOP56
- NPM1
- NPM3
- NR3C1
- NRAS
- NTHL1
- NUDCD3
- NUDT9
- NUP153
- NUP210
- NUP50
- ODC1
- OGT
- OPA1
- OTUB1
- OXSR1
- PA2G4
- PAICS
- PAIP2
- PAK2
- PARG
- PARP1
- PBK
- PBRM1
- PCNA
- PCOLCE2
- PDCD10
- PDCD2
- PDCD5
- PDHB
- PDS5A
- PDXP
- PES1
- PGAM1
- PGAP2
- PGD
- PHB2
- PIF1
- PKMYT1
- PKN1
- PLK1
- PLK4
- PMS2P5
- PNP
- POLA2
- POLD2
- POLE3
- POLQ
- POLR1C
- POLR2B
- POLR3E
- PPAT
- PPIB
- PPM1D
- PPM1G
- PPP1CA
- PPP1CC
- PPP2CA
- PPP2CB
- PPP2R1A
- PPP2R2A
- PPP2R3B
- PPP2R5D
- PPP4C
- PPP6C
- PRDX4
- PRELID1
- PRKAB1
- PRKAR1A
- PRKCSH
- PRKDC
- PRMT1
- PRPF4
- PRP4K
- PRPS1
- PRR11
- PRRC2C
- PSMA7
- PSMB4
- PSMD14
- PSMD3
- PSMD6
- PSME1
- PSME3
- PSMF1
- PTBP1
- PTDSS1
- PTGES3
- PTPN9
- RAB11A
- RAB1B
- RABIF
- RAD1
- RAD21
- RAD23A
- RAD23B
- RAD54L
- RALGDS
- RALY
- RAN
- RAP1B
- RAPGEF6
- RBBP4
- RBL1
- RBM4B
- RBM8A
- RBPMS
- RBX1
- RCC1
- NELFE
- RFC3
- RFC4
- RFXAP
- RHEB
- RHOA
- RIOK2
- RMI1
- RNF40
- RPA1
- RPA3
- RPAIN
- RPE
- RPIA
- RPL10
- RPL11
- RPL13
- RPL21
- RPL22
- RPL27
- RPL37
- RPL37A
- RPL5
- RPL8
- RPL9
- RPLP0
- RPLP1
- RPP30
- RPS12
- RPS16
- RPS18
- RPS2
- RPS20
- RPS21
- RPS25
- RPS27A
- RPS29
- RPS3A
- RPS4X
- RPS5
- RPS6
- RPS9
- RPSA
- CNOT9
- RRM1
- RRM2
- RUVBL2
- SAFB
- SAMD1
- SCD
- SCYL1
- SDHB
- SELENOT
- SENP3
- SEPTIN1
- SEPTIN7
- SERF1A
- SERTAD2
- SET
- SF3B4
- SFPQ
- SFXN4
- SHMT2
- SIN3A
- SKA3
- MTREX
- SKP1
- SLC25A3
- SLC25A5
- SLC26A2
- SLC38A2
- SLC39A14
- SMARCC2
- SNHG7
- SNRPA
- SNW1
- SOCS1
- SOD1
- SP1
- SP3
- SRP14
- SRP72
- SRP9
- SRPK1
- SRSF7
- SS18L2
- SSBP1
- SSR1
- SSR3
- SSR4
- ST13
- ST6GALNAC5
- STAG1
- STAU2
- STK24
- SUMO1
- SUN1
- SUPT16H
- TACC3
- TADA2A
- TAF1D
- FASTKD4
- ELOC
- ELOB
- ELOA
- TCERG1
- TDG
- TFAM
- TFCP2
- TFDP1
- TGDS
- TGFB1
- THOP1
- THRAP3
- TIMM44
- TK1
- TM7SF3
- TMED10
- TMEM109
- NEMP1
- TMEM41B
- TMEM50A
- TNFRSF1A
- TNK2
- TOMM20
- TOP1
- TOP2A
- TOP3A
- TOR1A
- TPI1
- TPT1
- TRAF2
- TRAP1
- TRIM26
- TSC2
- TSG101
- TSPAN4
- TTC5
- TTI1
- TTK
- TUBA1A
- TUBA4A
- TUBB
- TUBG1
- TUFM
- TUG1
- TXN
- TXNRD1
- UBA1
- UBA2
- UBE2D1
- UBE2S
- UBE2V1
- UBE3C
- UBL5
- UGP2
- UHRF1
- ULBP2
- UNG
- UQCRB
- UQCRC1
- UQCRC2
- UROS
- USP1
- USP22
- USP9X
- VBP1
- VPS35
- VPS39
- WDR36
- WDR5
- WEE1
- WHAMMP3
- NSD2
- WSB1
- XDH
- XPO1
- XRCC5
- XRCC6
- YIF1B
- YTHDC2
- YWHAE
- YWHAQ
- YWHAZ
- YY1
- YY1AP1
- ZBTB44
- ZNF22
- ZNF787
